Gene set: FCGR3B
Species: Homo sapiens
Database: Harmonizome dataset Pathway Commons Protein-Protein Interactions
Description: Fc fragment of IgG, low affinity IIIb, receptor (CD16b). The protein encoded by this gene is a low affinity receptor for the Fc region of gamma immunoglobulins (IgG). The encoded protein acts as a monomer and can bind either monomeric or aggregated IgG. This gene may function to capture immune complexes in the peripheral circulation. Several transcript variants encoding different isoforms have been found for this gene. A highly-similar gene encoding a related protein is also found on chromosome 1. [provided by RefSeq, Aug 2012] (NCBI Entrez Gene Database, 2215)
Link: http://www.ncbi.nlm.nih.gov/gene/2215
Set type: interacting protein
Association: protein-protein associations from low-throughput or high-throughput protein-protein interaction data
Measurement: association by data aggregation

Genes (2):
- APCS (amyloid P component, serum)
- IGHG1 (immunoglobulin heavy constant gamma 1 (G1m marker))
